Gene list: SYNC
Species: Homo sapiens
Database: Enrichr library BioPlex 2017
Set type: proteins that physically interact with the named protein or belong to its complex
Resource: http://bioplex.hms.harvard.edu/

Genes (39):
GIT1, CALCOCO2, NEFL, TJAP1, GCC2, VIM, INA, NEFM, GOLGA5, TAB1, CCDC102A, TNIP1, UACA, CEP55, NES, GOLM2, KIF15, ARHGEF6, GIT2, CCDC136, DES, MCC, THAP11, GFAP, APC,
IKBKG, CEP250, GOLGA3, ARHGEF7, PRPH, SYNM, SLMAP, KLHL42, RABEP1, NDC80, PPA2, RUFY1, MAP3K7, GAN
